GO term: lysyl-tRNA aminoacylation
Species: Candida dubliniensis CD36
Database: Gene Ontology annotations
Description: The process of coupling lysine to lysyl-tRNA, catalyzed by lysyl-tRNA synthetase. The lysyl-tRNA synthetase is a class-II synthetase. The activated amino acid is transferred to the 3'-OH group of a lysine-accetping tRNA.
Identifier: GO:0006430
Parent terms: is a tRNA aminoacylation for protein translation
Aspect: biological process
Evidence codes: IEA electronic annotation

Genes annotated directly (1):
- MSK1 (lysine--tRNA ligase): acts upstream of or within, IEA
